Organism: Xenopus tropicalis
Source: Gene Ontology annotations
Aspect: molecular function
Evidence codes: IEA electronic annotation

Genes annotated directly (1):
- acmsd: enables, IEA

GO term: aminocarboxymuconate-semialdehyde decarboxylase activity
Catalysis of the reaction: 2-amino-3-carboxymuconate 6-semialdehyde + H+ = 2-aminomuconate 6-semialdehyde + CO2.
Identifier: GO:0001760
Synonyms: ACMSD activity
Parent terms: is a carboxy-lyase activity
